Disease: Cardioencephalomyopathy, Fatal Infantile, due to Cytochrome C Oxidase Deficiency
Species: Homo sapiens
Database: DisGeNET, curated associations
UMLS: C1858424
Class: Disease or Syndrome

Associated genes (5):
- SCO2 (synthesis of cytochrome C oxidase 2): score 0.70; CTD, GENOMICS_ENGLAND, ORPHANET, UNIPROT; 13 papers
- COA6 (cytochrome c oxidase assembly factor 6): score 0.60; CTD, GENOMICS_ENGLAND, ORPHANET; 2 papers
- COX15 (cytochrome c oxidase assembly factor COX15): score 0.50; CTD, ORPHANET; 2 papers
- COA5 (cytochrome c oxidase assembly factor 5): score 0.50; CTD, ORPHANET; 1 papers
- SCO1 (synthesis of cytochrome C oxidase 1): score 0.30; ORPHANET; 3 papers
